Phenotype GeneRIF
Organism: Danio rerio
Source: FishEnrichr
Each entry lists genes linked to the term through PubMed papers that mention both.

panx1a, fosab, entpd1, ctbp2l, ctbp1 (synapse organization)
ache, 192346, cdh2, smn1, snap25a (synaptic growth at neuromuscular junction)
pou5f3, rpl5a, iars1, tars1, tsen54, noctb, nocta (tRNA transcription)
192346, fgfr1a, fgf24, cd36, trpv4, fgf20a, kcnn1b, sall4 (taste bud)
192346, fgfr1a, fgf24, sox2, trpv4, fgf20a, kcnn1b, sall4 (taste bud development)
dre-mir-722, trim9, rac2, cxcl18b, cxcr2 (taxis)
kiss1, tph2, gpr151, prune2, galr2b (tegmentum)
prok2, igf1rb, gata3, gnrh3 (telencephalon cell migration)
foxg1a, lef1, sfrp1a, foxp2, fzd3a, spry1, slit2 (telencephalon diencephalon boundary)
tp53, gar1, dkc1, tert (telomerase activity)
galnt3, apela, cxcr4a, drc4, mylipa (tether cell)
dre-mir-722, trim9, rac2, cxcl18b, cxcr2 (thermotaxis)
mir126a, gata1a, myb, fli1, calr (thrombocyte differentiation)
e2f1, 192346, ptenb, fam49a, ndrg1b, klf9, urb2, rb1 (thymus)
mcm2, foxn1, pth1b, pth1a, gcm2 (thymus primordium)
dio3a, dio1, dio2, dio3b (thyroxine 5'-deiodinase activity)
dio3a, dio1, dio2, dio3b (thyroxine 5-deiodinase activity)
robo1, robo3, sst1.1, slit1a, bhlhe41, robo2, sst6.1 (tract of the postoptic commissure)
ccnd1, mtor, plk4, pkd2, esco2, mos (translational initiation)
kctd13, snap25a, slc1a2b, rapsn, nsfa, uba5, ndrg4 (transmission of nerve impulse)
ackr3a, mmp25b, diras1a, cxcl12a, irx4a, chrna6, chrna4b, diras1b (trigeminal ganglion)
crhb, cdh6, pcdh19, pcdh17, ucn1 (trigeminal motor nucleus)
192346, dlx4b, dlx3b, diras1a, irx4a, diras1b, plxna3, robo2 (trigeminal nerve morphogenesis)
neurog1, dlx4b, dlx3b, irx4a, olfm1a, olfm1b, chrna6, chrna4b (trigeminal neural crest)
neurog1, dlx4b, dlx3b, pitx3, irx4a (trigeminal placode)
mylpfa, sulf1, notum2, tpcn2, popdc2 (trunk musculature)
tp53, amfra, wars2, marchf8, btr22 (tubulin-glutamic acid ligase activity)
vangl2, scrib, cacng2a, fzd3a, dcc (turning behavior)
prp, prdm1a, flii, flncb, styxl2, ryr1a, dmd (twitch skeletal muscle contraction)
septin7b, lepa, pdx1, lepb, lepr, sox9b (type B pancreatic cell development)
septin7b, neurod1, arxa, fgf1a, mnx1, pax4, sox9b (type B pancreatic cell differentiation)
npr2, buc, mapk1, mapk3, gper1 (unfertilized egg)
sost, met, cdh2, tp53, pcdh1g18, klf8 (upper rhombic lip)
emx2, stm, otol1a, tmc1, tmc2a, pcdh15a (utricle)
cdh1, cdh4, slc6a5, cdh6, m17, chd7, cdh2 (vagal ganglion)
cdh1, cdh4, slc6a5, m17, chd7, cdh2 (vagal ganglion 2)
shha, foxd3, med24, cyp26b1, ptf1a, arl6ip1, chd7, hand2 (vagal neural crest)
slc16a2, 192346, vegfaa, mcamb, flt1, fev, ccl25b (vascular cord development)
dre-mir-9-1, mir126a, ftr82, flt1, etsrp, cemip2, vegfd, vegfaa (vascular endothelial growth factor receptor signaling pathway)
dre-mir-9-1, mir126a, ldb2a, notch1a, gspt1l, dll4, vegfaa (vascular endothelial growth factor signaling pathway)
